Organism: Mus musculus
Source: miEAA, NPInter mature

microRNAs (8):
- mmu-miR-1192
- mmu-miR-135b-5p
- mmu-miR-143-3p
- mmu-miR-28a-5p
- mmu-miR-495-3p
- mmu-miR-5624-3p
- mmu-miR-6540-5p
- mmu-miR-708-5p

microRNA set: NONMMUG004242
